PLK1 (polo like kinase 1)
Homo sapiens, KEA3, HIPPIE library

Content: binding partners from HIPPIE

Interacting proteins (299):
ACTL6B AHSA1 ANAPC2 ANKRD28 ANKRD44 ANKRD52 APP ARHGAP5 ASPM ATP7A AURKA AXIN2 BABAM1 BAG6 BCL2L1 BICD1 BICD2 BIRC6 BLM BORA BRCA1 BRCA2 BTN1A1 BTRC BUB1
BUB1B C1orf226 CACNG3 CALML5 CCNA2 CCNB1 CCNB2 CCNB3 CDC14A CDC20 CDC20B CDC25A CDC25B CDC25C CDC5L CDC6 CDCA5 CDH1 CDK5 CENPQ CENPU CEP104 CEP128 CEP135 CEP162
CEP43 CEP55 CEP68 CEP97 CHD1L CHEK2 CHFR CIC CIRBP CLIP1 CLSPN CLU CNTRL CNTROB COPS5 CPAP CPEB1 CRELD2 CSN1S1 CSN2 CTBP1 CTNNB1 CUL2 CYLD DCAF7
DCTN1 DCTN6 DCTPP1 DDX17 DIXDC1 DNAJB9 DNHD1 DNM2 DSC1 DSG1 DVL2 ECT2 EED EGFR EGLN3 EIF4B EIF6 EP300 EPS15L1 ERCC4 ERCC6L EVI5 FABP3 FADD FAM131B
FAM53C FBF1 FBXL5 FBXO5 FBXO6 FBXW7 FEZ1 FOXJ1 FOXO3 FZR1 GET4 GLB1 GORASP1 GTF3C3 GTF3C4 GTF3C5 GTSE1 HDAC2 HSF1 HSPA4 IFT43 IFTAP IKBKB IKBKG INCENP
INTS11 ITSN1 IVNS1ABP JADE1 JUN KAT7 KAT8 KIF23 KIF2C KIFAP3 KLHL21 KLHL22 KLHL9 KRABD3 LATS1 LCA5 LMO4 LPL LRP5L LRRK1 LRRK2 MAGED1 MAPK1 MAPK6 MAVS
MCM2 MCM3 MCM4 MCM6 MCM7 MDM2 MECP2 MED1 MIER2 MIS18A MPP2 MPRIP MRPL55 MST1R MTMR14 MTMR3 MUS81 MYC MYT1 NDC80 NEDD4 NEDD9 NEK7 NEK9 NFATC2
NIN NINL NOS1AP NPM1 NTRK1 NUAK1 NUDC NUPR1 ODF2 OFD1 ORC3 OSBPL6 PAK1 PAK3 PAK5 PCM1 PHC2 PIN1 PITPNA PITPNM1 PKMYT1 PLK1 PLK2 PLK4 POLR1E
PPID PPP1CC PPP2R1A PPP6R2 PRC1 PRRC1 PSMA1 PSMA2 PSMA3 PSMA4 PSMA5 PSMA6 PSMA7 PSMB1 PSMB2 PSMB4 PSMB5 PSMB6 PSMB7 PTEN PTH1R PTPN14 PTPRD RACGAP1 RAD23B
RAI14 RAP1GAP RASGRF1 RB1CC1 RBX1 RECQL5 RELA REST RFX3 RGCC RGPD4 RGS20 RICTOR RPP25L RRM2 RXRA SACS SATB2 SF3B3 SGO1 SINHCAF SLX4 SMC1A SMC3 SNCA
SNCB SNW1 SPAG5 SPAG9 SPOUT1 SREBF1 SRPX SSX2IP STAG2 STK3 STUB1 STXBP4 SUGT1 TANK TBK1 TMF1 TNFSF11 TOP2A TOP3A TOPBP1 TOPORS TP53 TP53BP1 TP53BP2 TP53I3
TPT1 TRAK2 TRIM25 TRIOBP TSC1 TSC2 TUBA1A TUBA4A TUBB2A TUBB3 TUBG1 TUT7 ULK2 USP15 USP16 USP20 USP37 VAMP4 VMA22 VRK3 WEE1 YWHAG ZC3HC1 ZNF71
